trans-Golgi network
Saccharomyces cerevisiae S288C, Gene Ontology annotations

The network of interconnected tubular and cisternal structures located within the Golgi apparatus on the side distal to the endoplasmic reticulum, from which secretory vesicles emerge. The trans-Golgi network is important in the later stages of protein secretion where it is thought to play a key role in the sorting and targeting of secreted proteins to the correct destination.

Identifier: GO:0005802
Synonyms: TGN; trans Golgi network
Parent terms: is a Golgi apparatus subcompartment
Child terms with annotated genes: trans-Golgi network membrane (1)
Aspect: cellular component
Evidence codes: IBA biological aspect of ancestor; IC inferred by curator; IDA direct assay; IEA electronic annotation; IMP mutant phenotype; IPI physical interaction

Genes annotated directly (37):
- AGE1 (GTPase-activating protein AGE1): located in, IDA PMID:21135091
- APM2 (Apm2p): is active in, IBA | located in, IDA PMID:26658609
- ARL1 (Arf family GTPase ARL1): located in, IDA PMID:15975906; IDA PMID:23345439
- ATG27 (Atg27p): is active in, IBA | located in, IDA PMID:16107716
- ATX2 (Mn(2+) transporter ATX2): located in, IDA PMID:25713143
- CDC50 (aminophospholipid translocase regulatory protein CDC50): located in, IDA PMID:15090616
- CLC1 (clathrin light chain CLC1): located in, IDA PMID:27062026
- DNF3 (aminophospholipid-translocating P4-type ATPase DNF3): is active in, IBA | located in, IDA PMID:17093059
- DOP1 (Dop1p): is active in, IBA | located in, IDA PMID:16301316; IDA PMID:30981741
- DRS2 (aminophospholipid-translocating P4-type ATPase DRS2): is active in, IBA | located in, IDA PMID:10601336; IDA PMID:12221123; IDA PMID:15090616; IEA
- GCS1 (GTPase-activating protein GCS1): located in, IDA PMID:16452633
- GGA1 (ubiquitin-binding protein): is active in, IBA | located in, IDA PMID:10747088; IEA
- GGA2 (phosphatidylinositol 4-phosphate-binding protein): is active in, IBA | located in, IDA PMID:10747088; IEA
- GLD1 (Gld1p): is active in, IDA PMID:29355480
- GYP6 (GTPase-activating protein GYP6): located in, IDA PMID:24924636
- IMH1 (Imh1p): is active in, IMP PMID:22767516
- KEX1 (serine-type carboxypeptidase): is active in, IBA | located in, IDA PMID:8308064
- KEX2 (kexin KEX2): is active in, IBA | located in, IDA PMID:8308064
- MON2 (Mon2p): located in, IDA PMID:16301316
- NEO1 (aminophospholipid-translocating P4-type ATPase NEO1): is active in, IBA | located in, IDA PMID:30981741
- NHX1 (bifunctional K:H/Na:H antiporter NHX1): located in, IDA PMID:22210050
- PIK1 (1-phosphatidylinositol 4-kinase): located in, IDA PMID:10587649; IDA PMID:16365163
- SEC7 (Arf family guanine nucleotide exchange factor SEC7): located in, IDA PMID:1986005
- SMF2 (divalent metal ion transporter SMF2): located in, IDA PMID:25713143
- SNC1 (SNAP receptor SNC1): located in, IDA PMID:16452633; IDA PMID:36125415; IEA
- SNC2 (SNAP receptor SNC2): located in, IDA PMID:16452633; IDA PMID:36125415; IEA
- STE13 (Ste13p): located in, IDA PMID:8308064
- SYS1 (Sys1p): is active in, IBA | located in, IDA PMID:15077113
- TLG1 (Tlg1p): located in, IDA PMID:15973437
- TLG2 (t-SNARE syntaxin TLG2): located in, IDA PMID:9427746; IDA PMID:9565594
- TRS120 (TRAPPII-specific subunit TRS120): is active in, IBA | located in, IDA PMID:16314430
- TRS130 (transport protein particle complex II subunit TRS130): located in, IDA PMID:16314430
- TRS33 (Trs33p): is active in, IBA | located in, IDA PMID:19843283
- TRS65 (Trs65p): is active in, IBA | located in, IDA PMID:17475775
- VPS74 (Vps74p): is active in, IBA | part of, IDA PMID:19837035
- YNR048W (putative aminophospholipid translocase regulatory protein): located in, IPI with DNF3 PMID:17093059
- YPT31 (Rab family GTPase YPT31): located in, IDA PMID:26906739

Genes annotated directly: is active in, IBA (10):
YIP4, APL6, APL1, YIP1, MRL1, CHS5, APM3, LSB6, APM1, APL2

Complexes and other annotated entities (5):
- Adaptor complex AP-1R: located in, IC PMID:17003107
- DRS2-CDC50 P4-ATPase complex: is active in, IDA PMID:15090616
- Adaptor complex AP-1: located in, IC PMID:17003107
- Exomer complex: located in, IDA PMID:17000877
- DNF3-CRF1 P4-ATPase complex: located in, IDA PMID:17093059

Further genes annotated to more specific terms (1):
ANY1
